Organism: Xenopus tropicalis
Source: Gene Ontology annotations
Aspect: biological process
Evidence codes: ISS sequence or structural similarity

Genes annotated directly (1):
- aurkb (aurora kinase B): acts upstream of or within, ISS

GO term: negative regulation of cytokinesis
Any process that stops, prevents, or reduces the frequency, rate or extent of the division of the cytoplasm of a cell, and its separation into two daughter cells.
Identifier: GO:0032466
Synonyms: down regulation of cytokinesis; down-regulation of cytokinesis; downregulation of cytokinesis
Parent terms: is a negative regulation of cell cycle process; is a regulation of cytokinesis; is a negative regulation of cell division
Regulates: negatively regulates cytokinesis
